Glomerular deposits
Homo sapiens, Human Phenotype Ontology gene annotations

An abnormal accumulation of protein in the glomerulus.

Identifier: HP:0030949
Parent terms: is a Abnormal renal glomerulus morphology
Child terms with annotated genes: IgA deposition in the glomerulus (4); Glomerular subendothelial electron-dense deposits (2); Glomerular C3 deposition (1); Glomerular subepithelial deposits (1); Glomerular capillary wire loop deposits (1); Glomerular fibronectin deposits (1)

Genes with this phenotype in their diseases (2):
- FN1 (fibronectin 1): glomerulopathy with fibronectin deposits 2 (OMIM:601894, 5/5)
- MME (membrane metalloendopeptidase): Congenital membranous nephropathy due to fetomaternal anti-neutral endopeptidase alloimmunization (ORPHA:69063, very frequent)

Further genes annotated to more specific terms (8):
CFH, CFHR5, COL7A1, MMP1, NUP107, PLD4, SPRY2, WDR19
